# Hermansky-Pudlak syndrome 9

Organism: Rattus norvegicus
Source: Alliance of Genome Resources disease annotations
Evidence codes: IEA electronic annotation

A Hermansky-Pudlak syndrome that has material basis in homozygous mutation in the gene encoding palladin (BLOC1S6) on chromosome 15q21.

Associated genes (1):
- Bloc1s6 (biogenesis of lysosomal organelles complex 1 subunit 6): implicated via orthology, IEA based on BLOC1S6 (Hsa), Bloc1s6 (Mmu), Pldn (Dme)

Identifier: DOID:0060547
Synonyms: HPS9
Parent terms: is a Hermansky-Pudlak syndrome
